Organism: Homo sapiens
Source: TargetScan Human 7.2
Method: predicted from conserved seed matches in 3' UTRs; 8mer sites are usually the strongest, then 7mer-m8 and 7mer-A1

Predicted targets whose best site is 7mer-a1 (83):
- ABCA1 (ATP binding cassette subfamily A member 1)
- ADARB2 (adenosine deaminase RNA specific B2 (inactive))
- ADCYAP1R1 (ADCYAP receptor type I)
- ANKRD52 (ankyrin repeat domain 52)
- ANP32B (acidic nuclear phosphoprotein 32 family member B)
- ASB6 (ankyrin repeat and SOCS box containing 6)
- ATXN1L (ataxin 1 like)
- BEND4 (BEN domain containing 4)
- BMPER (BMP binding endothelial regulator)
- CBX5 (chromobox 5)
- CEP72 (centrosomal protein 72)
- CFAP263 (cilia and flagella associated protein 263)
- CLASP1 (cytoplasmic linker associated protein 1)
- CNTNAP2 (contactin associated protein 2)
- DCUN1D5 (defective in cullin neddylation 1 domain containing 5)
- DOCK7 (dedicator of cytokinesis 7)
- ELOVL6 (ELOVL fatty acid elongase 6)
- EREG (epiregulin)
- FNDC10 (fibronectin type III domain containing 10)
- GOLGA7B (golgin A7 family member B)
- GPR37L1 (G protein-coupled receptor 37 like 1)
- GRAMD1B (GRAM domain containing 1B)
- H2BC10 (H2B clustered histone 10)
- H2BC7 (H2B clustered histone 7)
- H3-4 (H3.4 histone, cluster member)
- HNRNPA1 (heterogeneous nuclear ribonucleoprotein A1)
- HNRNPUL1 (heterogeneous nuclear ribonucleoprotein U like 1)
- HRK (harakiri, BCL2 interacting protein)
- HSPD1 (heat shock protein family D (Hsp60) member 1)
- IL13RA1 (interleukin 13 receptor subunit alpha 1)
- INSR (insulin receptor)
- KCNJ3 (potassium inwardly rectifying channel subfamily J member 3)
- KIAA1549L (KIAA1549 like)
- KPNA4 (karyopherin subunit alpha 4)
- KRT32 (keratin 32)
- MAGED1 (MAGE family member D1)
- MIDEAS (mitotic deacetylase associated SANT domain protein)
- MMP15 (matrix metallopeptidase 15)
- MTMR2 (myotubularin related protein 2)
- NAALADL2 (N-acetylated alpha-linked acidic dipeptidase like 2)
- NACC1 (nucleus accumbens associated 1)
- NAP1L1 (nucleosome assembly protein 1 like 1)
- NCOR1 (nuclear receptor corepressor 1)
- NPFFR1 (neuropeptide FF receptor 1)
- NRAS (NRAS proto-oncogene, GTPase)
- NUFIP2 (nuclear FMR1 interacting protein 2)
- NXPH3 (neurexophilin 3)
- OSBPL10 (oxysterol binding protein like 10)
- PAK3 (p21 (RAC1) activated kinase 3)
- PDS5A (PDS5 cohesin associated factor A)
- PGCKA1 (PDCD10 and GCKIII kinases associated 1)
- PLEKHO1 (pleckstrin homology domain containing O1)
- PNRC2 (proline rich nuclear receptor coactivator 2)
- PPP1R10 (protein phosphatase 1 regulatory subunit 10)
- PRIM2 (DNA primase subunit 2)
- PSD3 (pleckstrin and Sec7 domain containing 3)
- PSME3 (proteasome activator subunit 3)
- RAD51D (RAD51 paralog D)
- RBM23 (RNA binding motif protein 23)
- RC3H1 (ring finger and CCCH-type domains 1)
- RELCH (RAB11 binding and LisH domain, coiled-coil and HEAT repeat containing)
- REPS2 (RALBP1 associated Eps domain containing 2)
- RMND5A (required for meiotic nuclear division 5 homolog A)
- RNF11 (ring finger protein 11)
- RNF217 (ring finger protein 217)
- RYBP (RING1 and YY1 binding protein)
- SDC2 (syndecan 2)
- SGTA (small glutamine rich tetratricopeptide repeat co-chaperone alpha)
- SLC12A6 (solute carrier family 12 member 6)
- SLC22A23 (solute carrier family 22 member 23)
- SMG1 (SMG1 nonsense mediated mRNA decay associated PI3K related kinase)
- TNPO3 (transportin 3)
- TRAF4 (TNF receptor associated factor 4)
- TRPM7 (transient receptor potential cation channel subfamily M member 7)
- TSC22D2 (TSC22 domain family member 2)
- TUBB (tubulin beta class I)
- UBN1 (ubinuclein 1)
- UBTD2 (ubiquitin domain containing 2)
- VCF1 (VCP nuclear cofactor family member 1)
- WDR37 (WD repeat domain 37)
- XPO5 (exportin 5)
- YWHAZ (tyrosine 3-monooxygenase/tryptophan 5-monooxygenase activation protein zeta)
- ZNF395 (zinc finger protein 395)

Predicted targets whose best site is 7mer-m8 (179):
ABHD15, AC105935.1, ACOX1, ACVR1B, ACVRL1, ADD2, AF196779.12, AGFG2, AKAP3, ANKFY1, ANKS6, ATAD2B, ATXN7L3, AUP1, BCL2L2, C6orf89, CACNA1I, CASQ2, CD248, CDH6, CDYL2, CEP164, CHD8, CISH, CLIP2,
CLPP, CNN1, COL12A1, COL9A2, COPS7B, CRTC2, CTSG, CYB5B, DBNDD2, DCAF11, DELE1, DENND2B, DHCR24, DHDDS, DNAAF19, DNAAF9, DPF2, DRP2, DTX4, DUSP18, EIF1, EIF5, EMILIN3, EMP2, ENSA,
ENSG00000100101, ESRRA, ETS1, FAM107B, FAM110B, FAM131A, FAM222B, FGF1, FHIP2B, FMNL3, FZD4, GABRA4, GATAD2B, GDI2, GFER, GID4, GJC1, GLG1, GMPR, GPR3, GPX6, GRK5, H2BC14, H3C11, HASPIN,
HBEGF, HEYL, HM13, IGDCC3, IGF2BP1, IKZF4, IL1RAPL1, INAFM1, KDM4A, LAD1, LDB1, LGALSL, LINC03040, LYRM4, MAFF, MANEAL, MAP2K1, MAP3K11, MATN2, MEF2B, MPIG6B, MRRF, MRTFB, NAA50, NDOR1,
NDUFAF3, NFE2L1, NKX2-5, NLRC5, NPAS1, NUCLEOLIN, OLFML2A, OPRL1, PARD6B, PARP10, PAX5, PDK3, PEAR1, PFKFB3, PIANP, PLXNA2, POC1A, POGK, PPDPF, PPP1R15B, PRAF2, PRKAB2, PROM2, PTPRF, PUM1,
PURB, PXMP4, RAB42, RALB, RAX, RBFOX2, RBM19, RBM28, RBP2, RETREG3, RRAGD, SAMD4B, SCRT1, SDK2, SEMA5A, SEPHS2, SERINC5, SFT2D2, SHISA4, SHMT2, SLC35F2, SLC36A1, SLC46A1, SLC6A1, SLC7A6,
SMARCE1, SMG6, SNX1, SNX21, SPSB4, SPTB, ST6GALNAC6, STARD7, STPG1, STX4, SYNGR3, SZRD1, TAS1R3, TBC1D20, TBC1D24, TMEM11, TMEM44, TOMM40L, TOR3A, TREML2, TSR1, UBE2K, WASF2, WNT2B, WSB2,
ZBTB38, ZFAND2B, ZNF641, ZNF839

Predicted targets whose best site is 8mer (307):
ITGA9, FBXO8, NEURL1, IFNE, SCN2B, RAB3D, LAMP3, SOCS3, PABPC1L2B, H3C3, KCNA6, STARD3, AC068987.1, NUDT11, HDX, NECAP1, AC022784.3, CHIT1, SYT2, RAB27A, RPL36A-HNRNPH2, DGKI, TNIP1, GPRC5C, LMNB2,
ATP2B2, SPTBN4, H3C10, RNF115, EVI5, CLCN5, TPRG1, ADGRB1, DCTN2, WNK2, GPR61, H3C2, NGFR, FOXA1, GALC, SYNPO2, ZNF445, KMT2D, H2BC1, PTPN9, FAM170B, NPTXR, RNPS1, SMAD6, RASSF4,
PTGIS, HECW1, SH3BP2, ISY1-RAB43, KAT7, GSTM5, KCNC4, HARS1, H2BC6, MOV10, ANKRD11, MTUS1, PRMT6, ALS2, PABPC1L2A, ZNF22-AS1, SCYL1, PPP1R37, C16orf54, SEMA5B, ZCCHC17, PACS2, KIAA0513, BMAL1, ZRANB3,
PHLDB1, H3C13, SH2D4A, GMEB2, TGFBI, ATXN7, IKZF3, DUSP1, H3C14, TMEM79, PIGA, TEAD2, CDK5R1, ELAPOR1, FREM2, H2AC16, PLEKHA6, PHF24, IYD, KRABD3, PRMT2IP, PYGO2, PIK3R5, MYL9, DCLRE1B,
PDE2A, SEC24C, ALG14, H3C7, SLC7A1, PRR14L, EPB41, TSNARE1, FFAR4, CDR1, AC022532.1, MYO5A, CTDSP2, CTD-2267D19.3, SNX33, STRBP, RNF19B, TOX4, H2AC17, RAD54L2, POFUT1, SNCB, H1-2, TOP2B, OTUD7B,
H2BC17, SEPTIN8, MAU2, MYO18B, B4GALT7, TMEM221, MSH5, RAD18, WDFY2, CDK6, MIER2, AMBRA1, CAMK2G, SCN8A, GPR153, ZSWIM6, SNN, RUMY1, CYB5R1, KCNA7, CDHR1, CDX2, FABP3, CDCA7L, H1-4,
H2AC4, HMGA2-AS1, FNDC5, HOXA2, GALNT10, IL6, NFIB, MOCS1, PPP2R5E, CLBA1, ZBTB16, PSMF1, FBXL4, CCDC149, WDTC1, MED22, VASH1, H2BC9, RAB43, H3C15, H2AC7, H1-3, DBP, H2AC15, DENND2C,
MEX3A, H2BC21, STMN3, TMEM98, ARHGAP26, LARS2, KXD1, FSHR, FOXC2, HIST2H2AA3, PPIP5K1, H2AC12, H2AC18, MBNL1, PIP4K2C, SPOCD1, AQP10, GSDMA, VMAC, FKBP5, PTP4A2, BMP2K, RASL10B, SHISA6, FBXL3,
RSF1, IFFO2, CDH8, MMP16, SHROOM4, CAPN14, CSNK2A1, HIBADH, QTMAN, NRG2, FBXL20, LDAH, SAP30L, HES7, H3C1, H2AC25, IFT56, RCBTB1, TMEM200C, SESN3, ZNF79, HMGCR, AFAP1L2, LINC01460, ZDHHC9,
H2AC8, SLCO3A1, PHC2, H2BC3, HAUS5, LIFR, LPP, CCDC180, DGKG, EPG5, ELP6, PIP4K2B, P3H2, MYO1F, TRAM2, SMTNL2, RUMY3, CLK3, CD22, TSC22D3, EPHB3, TSPAN31, EFCAB2-AS1, H2AC1, C20orf202,
STX1B, EPB41L3, H1-5, ENKD1, H2AC13, PRUNE1, H2AC14, ABAT, PDPK1, IRAG1, SLC34A2, SHCBP1, GARIN3, PPP1R18, THRA, SP8, ATOH8, STX3, H3C6, DAGLA, TMEM184B, NCBP3, CNTROB, LRRC59, ENG,
HYCC2, H2BC13, SYNPO2L, UBE2L6, UBIAD1, HLX, EVX2, GTF3C2, LSAMP, NNMT, GIT1, AL033381.1, SIT1, STX6, SLC25A34, H2BC8, H3C12, TRIM27, GOLGA7, KCNK5, LHFPL4, AP4E1, GTF3C4, RPS6KA3, DDX11,
H2BC26, RUMY2, H3C4, UMODL1-AS1, DERL2, EBF2, KCNE5

microRNA family: miR-760
